Organism: Homo sapiens
Source: Harmonizome dataset TRANSFAC Curated Transcription Factor Targets
Set type: transcription factor
Association: target gene-transcription factor associations from low-throughput or high-throughput transcription factor functional studies
Measurement: association by data aggregation

Genes (254):
ABLIM1, ACSL4, ACSM6, ACTR10, ADAMTS6, ADAMTS9, ADGRB3, AICDA, ALX1, ANGPT1, AP1S2, ARHGAP44, ARMCX4, ARPC5L, ARRDC3, ATOH1, ATRX, B3GNT6, BACH2, BAMBI, BCL11B, BCL6, BCOR, BMAL1, BMPR2,
BTBD3, C12orf42, C1orf21, CADM1, CALD1, CCL20, CDC42EP3, CDH6, CDIN1, CDKN2C, CENPI, CHD2, CHRDL1, CHRNA5, CITED2, CLASP1, CLDN1, COL16A1, CPEB4, CPNE1, CREB5, CSNK1G3, CTNND1, CTTNBP2NL, CUTA,
CUX1, CYP26A1, DGKB, DIP2B, DLG2, DLL4, DNAJC5B, DNASE1L2, DUSP14, EDA, EDRF1, EGR2, ELP3, EMILIN1, ENPP2, ERRFI1, ESRRG, EYA1, FAM53C, FES, FGF10, FGF12, FNBP1, FOXA1, FOXN3,
FOXP1, FOXP2, FRMD4A, FYN, GFRA1, GJA3, GK, GLI3, GMCL2, GOLPH3L, GPC3, H3-3B, HAO2, HESX1, HIPK1, HIVEP3, HMGA1, HNRNPA0, HOXA11, HOXA9, HOXB7, HOXC12, HOXC5, HOXC6, HOXD10,
HOXD12, HOXD9, HRK, HSPA2, IL10, IL20, IL21, ING3, INO80B, INPP4B, ITPKB, KCNK12, KCTD15, KLF12, KLF4, KLF8, KLHL32, LIN7A, LINC00670, LMNA, LMO3, LRFN5, LRR1, LYN, MAML1,
MBNL1, MGLL, MINK1, MN1, MOS, MPLKIP, MSX1, MTTP, MUSK, MXI1, MYH6, MYL1, MYL2, NAP1L5, NDRG4, NEK6, NKX2-1, NKX2-3, NLK, NOL4, NOVA1, NPTX1, NPVF, NRAS, NREP,
NRP1, NRXN3, NSMCE3, ODF1, OSER1, OSR2, OTP, PABIR1, PAX2, PBX1, PBX2, PCDH8, PCDHGC3, PDZRN4, PHF21A, PHOX2B, PIK3R1, PIK3R3, PLAG1, PLCB3, PLEKHH3, POFUT4, POGLUT1, POT1, POU3F1,
PPARGC1A, PPP2R2B, PRDM13, PRKACB, PRKAG1, PROK2, PRPS1, PRRX1, PSMA8, PTBP3, PURA, RARA, RASAL2, RBM26, RBMS1, RCOR1, RGS1, RORA, RORB, RPA2, RREB1, RRH, SALL1, SALL3, SAMSN1,
SAT1, SCN7A, SCP2D1, SCUBE3, SDC1, SEC63, SESN3, SGK3, SHH, SLC12A8, SLC27A4, SLC44A5, SLC6A13, SLCO2A1, SLITRK2, SMARCA2, SMTNL2, SNTG1, SOBP, SREK1, STAG2, STAT3, SUPT16H, SYT4, TCF21,
TENM1, TGFB3, TGIF1, TLE1, TMPRSS3, TMSB4X, TMSB4XP1, TMSB4XP4, TMSB4XP6, TMSB4XP8, TMSB4Y, TNNI1, TNNI3K, TNS2, TRAF4, TRPS1, TSHZ2, UCHL1, UNC13D, USP13, VANGL1, VEGFA, VSTM2L, WBP1L, WDR27,
XIAP, YWHAG, ZBTB20, ZFPM2

Gene list: CDC5L
cell division cycle 5-like. The protein encoded by this gene shares a significant similarity with Schizosaccharomyces pombe cdc5 gene product, which is a cell cycle regulator important for G2/M transition. This protein has been demonstrated to act as a positive regulator of cell cycle G2/M progression. It was also found to be an essential component of a non-snRNA spliceosome, which contains at least five additional protein factors and is required for the second catalytic step of pre-mRNA splicing. [provided by RefSeq, Jul 2008] (NCBI Entrez Gene Database, 988)
Link: http://www.ncbi.nlm.nih.gov/gene/988
